facial ganglion (part 2 of 3)
Mus musculus, Alliance of Genome Resources curated wild-type expression

Identifier: EMAPA:17569
Parent terms: is a cranial ganglion
Aspect: anatomical structure

Genes expressed here, continued:
- Gm6676: (TS23, RNA in situ) PMID:21267068
- Gm9387: (TS23, RNA in situ) PMID:21267068
- Gnao1: (TS23, RNA in situ) PMID:21267068
- Gnaz: (TS23, RNA in situ) PMID:21267068
- Gnb3 (guanine nucleotide binding protein (G protein), beta 3): (TS23, RNA in situ) PMID:21267068
- Gnb4: (TS23, RNA in situ) PMID:21267068
- Gng2: (TS23, RNA in situ) PMID:21267068
- Gng3: (TS23, RNA in situ) PMID:21267068
- Gpatch3: (TS23, RNA in situ) PMID:21267068
- Gpc1 (glypican 1): (TS23, RNA in situ) PMID:21267068
- Gpc2: (TS23, RNA in situ) PMID:21267068
- Gpd1l: (TS23, RNA in situ) PMID:21267068
- Gphr: (TS23, RNA in situ) PMID:21267068
- Gpr137: (TS23, RNA in situ) PMID:21267068
- Gpr162: (TS23, RNA in situ) PMID:21267068
- Gpr173: (TS23, RNA in situ) PMID:21267068
- Gpr37: (TS23, RNA in situ) PMID:21267068
- Gprasp2: (TS23, RNA in situ) PMID:21267068
- Gprin1: (TS18, RNA in situ) PMID:18729205; (TS20, RNA in situ) PMID:18729205; 1 more
- Gria4: (TS23, RNA in situ) PMID:21267068
- Grik5: (TS23, RNA in situ) PMID:21267068
- Grin1: (TS23, RNA in situ) PMID:21267068
- Gripap1: (TS23, RNA in situ) PMID:21267068
- Gstm5: (TS23, RNA in situ) PMID:21267068
- Gtf2h5: (TS23, RNA in situ) PMID:21267068
- Gzmn: (TS23, RNA in situ) PMID:21267068
- Hars1: (TS23, RNA in situ) PMID:21267068
- Hcfc1r1: (TS23, RNA in situ) PMID:21267068
- Hcn3: (TS23, RNA in situ) PMID:21267068
- Hdac4: (TS23, RNA in situ) PMID:21267068
- Hectd4: (TS23, RNA in situ) PMID:21267068
- Hecw1: (TS23, RNA in situ) PMID:21267068
- Herc1: (TS23, RNA in situ) PMID:21267068
- Herc2: (TS23, RNA in situ) PMID:21267068
- Hes1: (TS17, immunohistochemistry) PMID:16508307
- Hes3: (TS20, RNA in situ) PMID:9152013
- Hey2: (TS23, RNA in situ) PMID:21267068
- Hgs: (TS23, RNA in situ) PMID:21267068
- Hip1r: (TS23, RNA in situ) PMID:21267068
- Hmg20a: (TS23, RNA in situ) PMID:21267068
- Hmgcr: (TS23, RNA in situ) PMID:21267068
- Hmgcs2: (TS23, RNA in situ) PMID:21267068
- Hmx1: (TS22, RNA in situ) PMID:11091080; (TS20, RNA in situ) PMID:11091080; 1 more
- Homer2: (TS23, RNA in situ) PMID:21267068
- Hoxa2: (TS19, RNA in situ) PMID:26303204
- Hoxd1: (TS22, RT-PCR) PMID:24378336
- Hprt1 (hypoxanthine phosphoribosyltransferase 1): (TS23, RNA in situ) PMID:21267068
- Hras: (TS23, RNA in situ) PMID:21267068
- Hs3st2: (TS23, RNA in situ) PMID:21267068
- Hs6st1: (TS23, RNA in situ) PMID:21267068
- Hsbp1: (TS23, RNA in situ) PMID:21267068
- Hsp90aa1: (TS23, RNA in situ) PMID:21267068
- Hspa2: (TS23, RNA in situ) PMID:21267068
- Hspa4l: (TS23, RNA in situ) PMID:21267068
- Ica1: (TS23, RNA in situ) PMID:21267068
- Id2: (TS17, RNA in situ) PMID:8989524
- Id4: (TS17, RNA in situ) PMID:8989524
- Idnk: (TS23, RNA in situ) PMID:21267068
- Ier3ip1: (TS23, RNA in situ) PMID:21267068
- Ifi44l: (TS23, RNA in situ) PMID:21267068
- Ift38: (TS23, RNA in situ) PMID:21267068
- Iglon5: (TS23, RNA in situ) PMID:21267068
- Il1rapl1: (TS23, RNA in situ) PMID:21267068
- Ilf2: (TS23, RNA in situ) PMID:21267068
- Immt: (TS23, RNA in situ) PMID:21267068
- Ina: (TS23, RNA in situ) PMID:21267068
- Inka2: (TS17, RNA in situ) PMID:26292052
- Inpp4a: (TS23, RNA in situ) PMID:21267068
- Ipo13: (TS23, RNA in situ) PMID:21267068
- Irx1: (TS19, RNA in situ) PMID:11520674; (TS20, RNA in situ) PMID:11520674
- Irx2: (TS20, RNA in situ) PMID:11520674; (TS19, RNA in situ) PMID:11520674
- Irx3: (TS19, RNA in situ) PMID:11520674; (TS20, RNA in situ) PMID:11520674
- Irx5: (TS20, RNA in situ) PMID:11520674; (TS19, RNA in situ) PMID:11520674
- Irx6: (TS19, RNA in situ) PMID:11335133; (TS19, RNA in situ) PMID:11520674
- Isl1: (TS22, RNA in situ) PMID:14522873; (TS17, immunohistochemistry) PMID:24709358; 15 more
- Isl2: (TS22, immunohistochemistry) PMID:11076752; (TS23, RNA in situ) PMID:21267068
- Islr2: (TS22, RT-PCR) PMID:24378336; (TS17, RNA in situ) PMID:18848646
- Ist1: (TS23, RNA in situ) PMID:21267068
- Itch: (TS23, RNA in situ) PMID:21267068
- Itfg1: (TS23, RNA in situ) PMID:21267068
- Itga3: (TS23, RNA in situ) PMID:21267068
- Itga6: (TS17, immunohistochemistry) PMID:11891657
- Itga7: (TS23, RNA in situ) PMID:21267068
- Itpk1: (TS20, knock-in reporter) PMID:19482943
- Ivns1abp: (TS23, RNA in situ) PMID:21267068
- Jag2: (TS23, RNA in situ) PMID:21267068
- Jak1: (TS23, RNA in situ) PMID:21267068
- Jak2: (TS23, RNA in situ) PMID:21267068
- Jdp2: (TS23, RNA in situ) PMID:21267068
- Jph4: (TS23, RNA in situ) PMID:21267068
- Jup: (TS23, RNA in situ) PMID:21267068
- Kcna1: (TS23, RNA in situ) PMID:21267068
- Kcna5: (TS23, RNA in situ) PMID:21267068
- Kcna6: (TS23, RNA in situ) PMID:21267068
- Kcnab2: (TS23, RNA in situ) PMID:21267068
- Kcnb2: (TS23, RNA in situ) PMID:21267068
- Kcnj12: (TS23, RNA in situ) PMID:21267068
- Kcnj14: (TS23, RNA in situ) PMID:21267068
- Kcnmb4 (potassium large conductance calcium-activated channel, subfamily M, beta member 4): (TS23, RNA in situ) PMID:21267068
- Kcnt1: (TS23, RNA in situ) PMID:21267068
- Kctd16: (TS23, RNA in situ) PMID:21267068
- Kctd8: (TS23, RNA in situ) PMID:21267068
- Kdm4b: (TS23, RNA in situ) PMID:21267068
- Kidins220: (TS23, RNA in situ) PMID:21267068
- Kif13a: (TS23, RNA in situ) PMID:21267068
- Kif1a: (TS23, RNA in situ) PMID:21267068
- Kif21a: (TS23, RNA in situ) PMID:21267068
- Kif21b (kinesin family member 21B): (TS23, RNA in situ) PMID:21267068
- Kif2a (kinesin family member 2A): (TS23, RNA in situ) PMID:21267068
- Kif3b: (TS23, RNA in situ) PMID:21267068
- Kif3c: (TS23, RNA in situ) PMID:21267068
- Kif5a: (TS23, RNA in situ) PMID:21267068
- Kif5c: (TS23, RNA in situ) PMID:21267068
- Kifap3: (TS23, RNA in situ) PMID:21267068
- Klc1: (TS23, RNA in situ) PMID:21267068
- Klf7: (TS23, RNA in situ) PMID:21267068
- Klhdc2: (TS23, RNA in situ) PMID:21267068
- Klhdc8a: (TS23, RNA in situ) PMID:21267068
- Klhl18 (kelch-like 18): (TS23, RNA in situ) PMID:21267068
- Klhl20: (TS23, RNA in situ) PMID:21267068
- Klhl28: (TS23, RNA in situ) PMID:21267068
- Klhl34: (TS23, RNA in situ) PMID:21267068
- Klhl7 (kelch-like 7): (TS23, RNA in situ) PMID:21267068
- Kmt2a: (TS17, knock-in reporter) PMID:9724755
- Krt2 (keratin 2): (TS23, RNA in situ) PMID:21267068
- Kyat1: (TS23, RNA in situ) PMID:21267068
- L1cam: (TS23, RNA in situ) PMID:21267068
- L3mbtl1: (TS23, RNA in situ) PMID:21267068
- Lalba: (TS23, RNA in situ) PMID:21267068
- Lancl1: (TS23, RNA in situ) PMID:21267068
- Lancl2: (TS23, RNA in situ) PMID:21267068
- Large1: (TS23, RNA in situ) PMID:21267068
- Larp6: (TS23, RNA in situ) PMID:21267068
- Lcor: (TS23, RNA in situ) PMID:21267068
- Ldlrad3 (low density lipoprotein receptor class A domain containing 3): (TS23, RNA in situ) PMID:21267068
- Lep: (TS23, RNA in situ) PMID:21267068
- Letmd1: (TS23, RNA in situ) PMID:21267068
- Lgi4: (TS17, knock-in reporter) PMID:21068328
- Lhfpl5: (TS27, knock-in reporter) PMID:17876667
- Lifr: (TS23, RNA in situ) PMID:21267068
- Lilra5: (TS23, RNA in situ) PMID:21267068
- Lin7a: (TS23, RNA in situ) PMID:21267068
- Lingo1 (leucine rich repeat and Ig domain containing 1): (TS18, RNA in situ) PMID:18297755; (TS17, RNA in situ) PMID:18297755
- Lix1: (TS23, RNA in situ) PMID:12638132
- Lmbrd2: (TS23, RNA in situ) PMID:21267068
- Lmod3: (TS23, RNA in situ) PMID:21267068
- Lmtk3: (TS23, RNA in situ) PMID:21267068
- Lnpk: (TS23, RNA in situ) PMID:21267068
- Lonrf2: (TS23, RNA in situ) PMID:21267068
- Lpar2: (TS23, RNA in situ) PMID:21267068
- Lpin1: (TS23, RNA in situ) PMID:21267068
- Lrfn1: (TS17, RNA in situ) PMID:18848646
- Lrfn3: (TS17, RNA in situ) PMID:18848646
- Lrfn4: (TS17, RNA in situ) PMID:18848646
- Lrfn5: (TS23, RNA in situ) PMID:21267068; (TS17, RNA in situ) PMID:18848646
- Lrig2: (TS17, RNA in situ) PMID:18848646
- Lrp11: (TS23, RNA in situ) PMID:21267068
- Lrrc24: (TS17, RNA in situ) PMID:18848646
- Lrrc8d: (TS23, RNA in situ) PMID:21267068
- Lrrn1: (TS17, RNA in situ) PMID:18848646
- Lrrn2: (TS17, RNA in situ) PMID:18848646; (TS23, RNA in situ) PMID:21267068
- Lrrn3: (TS17, RNA in situ) PMID:18848646; (TS23, RNA in situ) PMID:21267068
- Lrsam1: (TS23, RNA in situ) PMID:21267068
- Lsamp: (TS20, RNA in situ) PMID:39349721
- Lxn: (TS23, RNA in situ) PMID:21267068
- Ly6h: (TS23, RNA in situ) PMID:21267068
- Lypd1: (TS17, RNA in situ) PMID:16236524; (TS23, RNA in situ) PMID:21267068
- Lysmd4: (TS23, RNA in situ) PMID:21267068
- Lztr1: (TS23, RNA in situ) PMID:21267068
- Macf1: (TS23, RNA in situ) PMID:21267068
- Mad2l2: (TS23, RNA in situ) PMID:21267068
- Madd: (TS23, RNA in situ) PMID:21267068
- Maf: (TS23, RNA in situ) PMID:21267068
- Mafg: (TS23, RNA in situ) PMID:21267068
- Magec2: (TS23, RNA in situ) PMID:21267068
- Magi3: (TS23, RNA in situ) PMID:21267068
- Malt1: (TS23, RNA in situ) PMID:21267068
- Mamld1: (TS23, RNA in situ) PMID:21267068
- Map1b: (TS23, RNA in situ) PMID:21267068
- Map1lc3a: (TS23, RNA in situ) PMID:21267068
- Map2: (TS23, RNA in situ) PMID:21267068
- Map2k4: (TS23, RNA in situ) PMID:21267068
- Map4k4: (TS23, RNA in situ) PMID:21267068
- Map6: (TS23, RNA in situ) PMID:21267068
- Map7: (TS23, RNA in situ) PMID:21267068
- Map7d1: (TS23, RNA in situ) PMID:21267068
- Map7d2: (TS23, RNA in situ) PMID:21267068
- Mapk10: (TS23, RNA in situ) PMID:21267068
- Mapk11: (TS23, RNA in situ) PMID:21267068
- Mapk1ip1: (TS23, RNA in situ) PMID:21267068
- Mapk7: (TS23, RNA in situ) PMID:21267068
- Mapk8: (TS23, RNA in situ) PMID:21267068
- Mapk8ip1: (TS23, RNA in situ) PMID:21267068
- Mapk8ip2: (TS23, RNA in situ) PMID:21267068
- Mapt: (TS23, RNA in situ) PMID:21267068
- Mark1: (TS23, RNA in situ) PMID:21267068
- Mdga1: (TS23, RNA in situ) PMID:21267068
- Med15: (TS20, RNA in situ) PMID:11414760
- Med25 (mediator complex subunit 25): (TS23, RNA in situ) PMID:21267068
- Melk: (TS23, RNA in situ) PMID:21267068
- Met: (TS20, RNA in situ) PMID:14522873
- Mfap3l: (TS23, RNA in situ) PMID:21267068
- Mfhas1: (TS23, RNA in situ) PMID:21267068
- Mfng: (TS17, RNA in situ) PMID:9187150
- Mga (MAX gene associated): (TS22, RT-PCR) PMID:24378336
- Mgat4b: (TS23, RNA in situ) PMID:21267068
- Mical3: (TS23, RNA in situ) PMID:21267068
- Mien1: (TS23, RNA in situ) PMID:21267068
- Mindy2: (TS23, RNA in situ) PMID:21267068
- Mindy3: (TS23, RNA in situ) PMID:21267068
- Mir103-1: (TS17, RNA in situ) PMID:20558326; (TS20, RNA in situ) PMID:20558326
- Mir103-2: (TS20, RNA in situ) PMID:20558326; (TS17, RNA in situ) PMID:20558326
- Mir107: (TS20, RNA in situ) PMID:20558326; (TS17, RNA in situ) PMID:20558326
- Mir129-1: (TS23, RNA in situ) PMID:21267068
- Mir129-2: (TS23, RNA in situ) PMID:21267068
- Mir130a (microRNA 130a): (TS17, RNA in situ) PMID:20558326
- Mir130b: (TS17, RNA in situ) PMID:20558326
- Mir145a: (TS23, RNA in situ) PMID:21267068
- Mir182: (TS23, RNA in situ) PMID:21267068
- Mir183: (TS23, RNA in situ) PMID:21267068
- Mir187: (TS23, RNA in situ) PMID:21267068
- Mir188: (TS23, RNA in situ) PMID:21267068
- Mir210: (TS23, RNA in situ) PMID:21267068
- Mir296: (TS23, RNA in situ) PMID:21267068
- Mir297-1: (TS23, RNA in situ) PMID:21267068
- Mir297a-2: (TS23, RNA in situ) PMID:21267068
- Mir297a-3: (TS23, RNA in situ) PMID:21267068
- Mir297a-4: (TS23, RNA in situ) PMID:21267068
- Mir300: (TS23, RNA in situ) PMID:21267068
- Mir452: (TS23, RNA in situ) PMID:21267068
- Mir466: (TS23, RNA in situ) PMID:21267068
- Mir466b-1: (TS23, RNA in situ) PMID:21267068
- Mir466b-2: (TS23, RNA in situ) PMID:21267068
- Mir466b-3: (TS23, RNA in situ) PMID:21267068
- Mir466b-4 (microRNA 466b-4): (TS23, RNA in situ) PMID:21267068
- Mir466b-5: (TS23, RNA in situ) PMID:21267068
- Mir466b-6 (microRNA 466b-6): (TS23, RNA in situ) PMID:21267068
- Mir466b-7: (TS23, RNA in situ) PMID:21267068
- Mir466b-8: (TS23, RNA in situ) PMID:21267068
- Mir466c-1: (TS23, RNA in situ) PMID:21267068
- Mir466c-2: (TS23, RNA in situ) PMID:21267068
- Mir466e: (TS23, RNA in situ) PMID:21267068
- Mir466g: (TS23, RNA in situ) PMID:21267068
- Mir467c: (TS23, RNA in situ) PMID:21267068
- Mir485: (TS23, RNA in situ) PMID:21267068
- Mir574: (TS23, RNA in situ) PMID:21267068
- Mir665: (TS23, RNA in situ) PMID:21267068
- Mir673: (TS23, RNA in situ) PMID:21267068
- Mir679: (TS23, RNA in situ) PMID:21267068
- Mirg: (TS23, RNA in situ) PMID:21267068
- Mitf: (TS23, RNA in situ) PMID:21267068
- Mki67: (TS17, immunohistochemistry) PMID:24709358
- Mkrn3: (TS23, RNA in situ) PMID:21267068
- Mllt11: (TS23, RNA in situ) PMID:21267068
- Mmd: (TS23, RNA in situ) PMID:21267068
- Mmd2 (monocyte to macrophage differentiation-associated 2): (TS23, RNA in situ) PMID:21267068
- Mmp24: (TS23, RNA in situ) PMID:21267068
- Moap1: (TS23, RNA in situ) PMID:21267068
- Morn4: (TS23, RNA in situ) PMID:21267068
- Mpc1: (TS23, RNA in situ) PMID:21267068
- Mpp3: (TS23, RNA in situ) PMID:21267068
- Mpz: (TS23, RNA in situ) PMID:21267068
- Mrgpre (MAS-related GPR, member E): (TS23, RNA in situ) PMID:21267068
- Mrpl20: (TS23, RNA in situ) PMID:21267068
- Mrps27: (TS23, RNA in situ) PMID:21267068
- Msmo1: (TS23, RNA in situ) PMID:21267068
- Mtcl1: (TS23, RNA in situ) PMID:21267068
- Mtmr2: (TS24, RNA in situ) PMID:12045210
- Mtmr6: (TS23, RNA in situ) PMID:21267068
- Mtmr7: (TS23, RNA in situ) PMID:21267068
- Mtmr9: (TS23, RNA in situ) PMID:21267068
- Mtss2 (MTSS I-BAR domain containing 2): (TS23, RNA in situ) PMID:21267068
- Mup5: (TS23, RNA in situ) PMID:21267068
- Musk (muscle, skeletal, receptor tyrosine kinase): (TS20, RNA in situ) PMID:7624144
- Mxra7: (TS23, RNA in situ) PMID:21267068
- Mycbp2: (TS23, RNA in situ) PMID:21267068
- Myf6: (TS23, RNA in situ) PMID:21267068
- Myo18a: (TS23, RNA in situ) PMID:21267068
- Myo3b: (TS23, RNA in situ) PMID:21267068
- Myo5a: (TS23, RNA in situ) PMID:21267068
- Myt1 (myelin transcription factor 1): (TS21, RNA in situ) PMID:24214099; (TS20, RNA in situ) PMID:12351189
- Nacad: (TS23, RNA in situ) PMID:21267068
- Nap1l2: (TS23, RNA in situ) PMID:21267068
- Nap1l3: (TS23, RNA in situ) PMID:21267068
- Napb: (TS23, RNA in situ) PMID:21267068
- Narf: (TS23, RNA in situ) PMID:21267068
- Nav1: (TS23, RNA in situ) PMID:21267068
- Ncam1 (neural cell adhesion molecule 1): (TS23, RNA in situ) PMID:21267068
- Ncan: (TS23, RNA in situ) PMID:21267068
- Nceh1: (TS23, RNA in situ) PMID:21267068
- Nck1: (TS17, knock-in reporter) PMID:12808099
- Nckap1: (TS23, RNA in situ) PMID:21267068
- Ncoa2: (TS23, RNA in situ) PMID:21267068
- Ncoa6: (TS23, RNA in situ) PMID:21267068
- Ndel1: (TS23, RNA in situ) PMID:21267068
- Ndfip1: (TS23, RNA in situ) PMID:21267068
- Ndfip2: (TS23, RNA in situ) PMID:21267068
- Ndrg2: (TS23, RNA in situ) PMID:21267068
- Ndrg4: (TS23, RNA in situ) PMID:21267068
- Ndufa1: (TS23, RNA in situ) PMID:21267068
- Ndufa9: (TS23, RNA in situ) PMID:21267068
- Ndufs1: (TS23, RNA in situ) PMID:21267068
- Ndufs5-ps: (TS23, RNA in situ) PMID:21267068
- Nedd4l: (TS23, RNA in situ) PMID:21267068
- Nedd9: (TS17, RNA in situ) PMID:25120220
- Nefl: (TS23, RNA in situ) PMID:21267068
- Nefm (neurofilament, medium polypeptide): (TS19, immunohistochemistry) PMID:9441667; (TS19, immunohistochemistry) PMID:8139657; 18 more
- Negr1 (neuronal growth regulator 1): (TS20, RNA in situ) PMID:39349721
- Nek1: (TS23, RNA in situ) PMID:21267068
- Neurod1: (TS19, immunohistochemistry) PMID:24709358; (TS17, RNA in situ) PMID:16452098; 2 more
- Neurog2: (TS17, RNA in situ) PMID:9000438
- Nf1: (TS23, RNA in situ) PMID:21267068
- Nfasc: (TS23, RNA in situ) PMID:21267068
- Nfrkb: (TS23, RNA in situ) PMID:21267068
- Ngfr: (TS23, RNA in situ) PMID:21267068
- Ngly1: (TS23, RNA in situ) PMID:21267068
- Nhlh1: (TS17, knock-in reporter) PMID:17004922; (TS19, knock-in reporter) PMID:17004922
- Nhlh2: (TS17, knock-in reporter) PMID:17004922; (TS19, knock-in reporter) PMID:17004922
- Nkx2-2: (TS23, RNA in situ) PMID:21267068
- Nlrp4c: (TS23, RNA in situ) PMID:21267068
- Nmnat2: (TS23, RNA in situ) PMID:21267068
- Nnat: (TS21, RNA in situ) PMID:7556909; (TS17, RNA in situ) PMID:7556909; 2 more
- Nob1: (TS23, RNA in situ) PMID:21267068
- Noc3l: (TS23, RNA in situ) PMID:21267068
- Noc4l: (TS23, RNA in situ) PMID:21267068
- Nop14 (NOP14 nucleolar protein): (TS23, RNA in situ) PMID:21267068
- Nova2: (TS23, RNA in situ) PMID:21267068
- Npdc1: (TS23, RNA in situ) PMID:21267068
- Npepps: (TS23, RNA in situ) PMID:21267068
- Nrg1 (neuregulin 1): (TS23, RNA in situ) PMID:21267068; (TS18, RNA in situ) PMID:8302832
- Nrip3: (TS23, RNA in situ) PMID:21267068
- Nrn1 (neuritin 1): (TS23, RNA in situ) PMID:21267068
- Nrp1: (TS18, immunohistochemistry) PMID:8748368; (TS18, RNA in situ) PMID:8748368
- Nrsn1: (TS23, RNA in situ) PMID:21267068
- Nrxn1 (neurexin I): (TS23, RNA in situ) PMID:21267068
- Nsg1 (neuron specific gene family member 1): (TS23, RNA in situ) PMID:21267068
- Nsun2: (TS17, RNA in situ) PMID:23816522
- Nsun3: (TS17, RNA in situ) PMID:23816522
- Nsun4: (TS17, RNA in situ) PMID:23816522
- Nsun5: (TS17, RNA in situ) PMID:23816522
- Nsun6: (TS17, RNA in situ) PMID:23816522
- Nsun7: (TS17, RNA in situ) PMID:23816522
- Nt5c3: (TS23, RNA in situ) PMID:21267068
- Ntm: (TS23, RNA in situ) PMID:21267068
- Ntmt1 (N-terminal Xaa-Pro-Lys N-methyltransferase 1): (TS20, RNA in situ) PMID:39349721
- Ntmt2: (TS20, RNA in situ) PMID:39349721
- Ntn3: (TS17, RNA in situ) PMID:10366627
- Ntrk1 (neurotrophic tyrosine kinase, receptor, type 1): (TS17, RNA in situ) PMID:18848646; (TS17, RNA in situ) PMID:30524266
- Ntrk2: (TS17, RNA in situ) PMID:18848646
- Ntrk3: (TS17, RNA in situ) PMID:18848646; (TS19, RNA in situ) PMID:8223273; 1 more
- Numbl (numb-like): (TS20, RNA in situ) PMID:9169836
- Nutf2: (TS23, RNA in situ) PMID:21267068
- Nwd2 (NACHT and WD repeat domain containing 2): (TS23, RNA in situ) PMID:21267068
- Nyap1: (TS23, RNA in situ) PMID:21267068
- Olfm1: (TS23, RNA in situ) PMID:21267068
- Onecut1: (TS23, RNA in situ) PMID:21267068; (TS25, RNA in situ) PMID:9441665
- Onecut2: (TS23, RNA in situ) PMID:21267068
- Onecut3: (TS23, RNA in situ) PMID:21267068
- Opcml: (TS23, RNA in situ) PMID:21267068
- Oprd1: (TS21, RNA in situ) PMID:9502813
- Oprl1: (TS23, RNA in situ) PMID:21267068
- Oprm1: (TS17, RNA in situ) PMID:9502813; (TS20, RNA in situ) PMID:9502813; 2 more
- Os9: (TS23, RNA in situ) PMID:21267068
- Osbpl6: (TS23, RNA in situ) PMID:21267068
- Osbpl8: (TS23, RNA in situ) PMID:21267068
- Osgin1: (TS23, RNA in situ) PMID:21267068
- Otop3: (TS23, RNA in situ) PMID:21267068
- P2rx2: (TS23, RNA in situ) PMID:21267068
- P2rx3: (TS22, immunohistochemistry) PMID:12351197; (TS23, RNA in situ) PMID:21267068; 2 more
- Pacs1: (TS23, RNA in situ) PMID:21267068
- Pacs2: (TS23, RNA in situ) PMID:21267068
- Pacsin1: (TS23, RNA in situ) PMID:21267068
- Pafah1b1 (platelet-activating factor acetylhydrolase, isoform 1b, subunit 1): (TS23, RNA in situ) PMID:21267068
- Pak1: (TS23, RNA in situ) PMID:21267068
- Palm: (TS23, RNA in situ) PMID:21267068
- Palm3: (TS23, RNA in situ) PMID:21267068
- Panx1 (pannexin 1): (TS19, RNA in situ) PMID:26453396; (TS17, RNA in situ) PMID:26453396; 1 more
- Parm1: (TS23, RNA in situ) PMID:21267068
- Parp6: (TS23, RNA in situ) PMID:21267068
- Parvb: (TS23, RNA in situ) PMID:21267068
- Patz1: (TS23, RNA in situ) PMID:21267068
- Pcbp3: (TS23, RNA in situ) PMID:21267068
- Pcbp4: (TS23, RNA in situ) PMID:21267068
- Pcdh10 (protocadherin 10): (TS23, RNA in situ) PMID:21267068
- Pcdh9: (TS23, RNA in situ) PMID:21267068
- Pcdha7: (TS23, RNA in situ) PMID:21267068
- Pcdhb19: (TS23, RNA in situ) PMID:21267068
- Pcdhb3: (TS23, RNA in situ) PMID:21267068
- Pcdhb4: (TS23, RNA in situ) PMID:21267068
- Pcdhb8: (TS23, RNA in situ) PMID:21267068
- Pcgf1: (TS19, RNA in situ) PMID:11287196
- Pcmtd1: (TS23, RNA in situ) PMID:21267068
- Pcsk1n (proprotein convertase subtilisin/kexin type 1 inhibitor): (TS23, RNA in situ) PMID:21267068
- Pcyt1b (phosphate cytidylyltransferase 1, choline, beta isoform): (TS23, RNA in situ) PMID:21267068
- Pdcd2: (TS23, RNA in situ) PMID:21267068
- Pde10a: (TS23, RNA in situ) PMID:21267068
- Pde4dip: (TS23, RNA in situ) PMID:21267068
- Pdpk1: (TS21, RNA in situ) PMID:12711546; (TS23, RNA in situ) PMID:21267068
- Pdxp: (TS23, RNA in situ) PMID:21267068
- Pdzd4: (TS23, RNA in situ) PMID:21267068
- Pfkp: (TS23, RNA in situ) PMID:21267068
- Pgap4: (TS23, RNA in situ) PMID:21267068
- Pgk1: (TS23, RNA in situ) PMID:21267068
- Pgm2l1 (phosphoglucomutase 2-like 1): (TS23, RNA in situ) PMID:21267068
- Pgrmc2: (TS23, RNA in situ) PMID:21267068
- Phf14: (TS23, RNA in situ) PMID:21267068
- Phf24: (TS23, RNA in situ) PMID:21267068
- Phox2a (paired-like homeobox 2a): (TS19, immunohistochemistry) PMID:8922421; (TS21, knock-in reporter) PMID:10882479; 3 more
- Phox2b (paired-like homeobox 2b): (TS18, immunohistochemistry) PMID:22102600; (TS19, immunohistochemistry) PMID:21674689; 5 more
- Pi16 (peptidase inhibitor 16): (TS23, RNA in situ) PMID:21267068
- Pik3cd: (TS23, RNA in situ) PMID:21267068
- Pink1: (TS23, RNA in situ) PMID:21267068
- Pip5k1c: (TS23, RNA in situ) PMID:21267068
- Pirt: (TS23, RNA in situ) PMID:21267068; (TS21, RNA in situ) PMID:16139508
- Pkia: (TS23, RNA in situ) PMID:21267068
- Pla2g5: (TS23, RNA in situ) PMID:21267068
- Pla2g7: (TS23, RNA in situ) PMID:21267068
- Plagl2: (TS17, RNA in situ) PMID:16193498
- Plcxd2: (TS23, RNA in situ) PMID:21267068
- Plekha1: (TS23, RNA in situ) PMID:21267068
- Plekha2 (pleckstrin homology domain containing A2): (TS23, RNA in situ) PMID:21267068
- Plekha4: (TS23, RNA in situ) PMID:21267068
- Plekha5 (pleckstrin homology domain containing A5): (TS23, RNA in situ) PMID:21267068
- Plpp3 (phospholipid phosphatase 3): (TS18, knock-in reporter) PMID:19123136
- Plppr2: (TS23, RNA in situ) PMID:21267068
- Plppr3: (TS23, RNA in situ) PMID:21267068
- Plxna3 (plexin A3): (TS23, RNA in situ) PMID:21267068
- Plxna4: (TS23, RNA in situ) PMID:21267068; (TS24, RNA in situ) PMID:12591607
- Pmm1: (TS23, RNA in situ) PMID:21267068
- Pnisr: (TS23, RNA in situ) PMID:21267068
- Pnma2: (TS23, RNA in situ) PMID:21267068
- Podxl2: (TS22, RNA in situ) PMID:15953540
- Polb: (TS23, RNA in situ) PMID:21267068
- Polr2e: (TS23, RNA in situ) PMID:21267068
- Polr2l: (TS23, RNA in situ) PMID:21267068
- Polr3k: (TS23, RNA in situ) PMID:21267068
- Postn: (TS21, immunohistochemistry) PMID:18040074; (TS24, immunohistochemistry) PMID:18040074; 2 more
- Pou4f1: (TS22, RT-PCR) PMID:24378336; (TS23, RNA in situ) PMID:21267068; 1 more
- Pou6f1: (TS23, RNA in situ) PMID:21267068
- Ppargc1a: (TS23, RNA in situ) PMID:21267068
- Ppef1 (protein phosphatase with EF hand calcium-binding domain 1): (TS23, RNA in situ) PMID:21267068
- Ppfia3 (protein tyrosine phosphatase, receptor type, f polypeptide (PTPRF), interacting protein (liprin), alpha 3): (TS23, RNA in situ) PMID:21267068
- Ppip5k2: (TS23, RNA in situ) PMID:21267068
